gamma-Cystathionase Deficiency (CTH)
Rattus norvegicus, PathWhiz, Enrichment Map gene sets

Identifier: PW000490
Note: members projected from human orthologs

Genes (2):
- Cbs (cystathionine beta synthase)
- Cth (cystathionine gamma-lyase)
